GO0007289 spermatid nucleus differentiation
Mus musculus, miEAA, miRWalk GO mature

microRNAs (6):
- mmu-miR-181a-5p
- mmu-miR-19b-3p
- mmu-miR-223-3p
- mmu-miR-297a-5p
- mmu-miR-301b-3p
- mmu-miR-9-5p
